Organism: Homo sapiens
Source: Enrichr library Rare Diseases GeneRIF Gene Lists
Set type: genes associated with a disease
Resource: https://www.ncbi.nlm.nih.gov/gene/about-generif

Genes (12):
- SRSF2 (serine and arginine rich splicing factor 2)
- BMP4 (bone morphogenetic protein 4)
- SALL4 (spalt like transcription factor 4)
- MYH6 (myosin heavy chain 6)
- TBX3 (T-box transcription factor 3)
- GATA4 (GATA binding protein 4)
- LMBR1 (limb development membrane protein 1)
- TBX5 (T-box transcription factor 5)
- RAC1 (Rac family small GTPase 1)
- NKX2-5 (NK2 homeobox 5)
- SHOX2 (SHOX homeobox 2)
- FGF13 (fibroblast growth factor 13)

Set: Holt-Oram syndrome
